NatB complex
Macaca mulatta, Gene Ontology annotations

A conserved complex that catalyzes the transfer of an acetyl group to the N-terminal residue of a protein acceptor molecule that has a Met-Glu, Met-Asp, Met-Asn, or Met-Met N-terminus. In Saccharomyces the complex includes Nat3p and Mdm20p.

Identifier: GO:0031416
Synonyms: N-terminal acetyltransferase B complex
Parent terms: is a N-terminal protein acetyltransferase complex
Aspect: cellular component
Evidence codes: IBA biological aspect of ancestor; IEA electronic annotation

Genes annotated directly (2):
- NAA25 (N-alpha-acetyltransferase 25, NatB auxiliary subunit): part of, IBA; IEA
- NAA20 (N-alpha-acetyltransferase 20, NatB catalytic subunit): part of, IBA; IEA
